Organism: Gallus gallus
Source: miEAA, miRBase Seed family mature

microRNAs (1):
- gga-miR-458a-5p

microRNA set: GCGCCAU
